Cell type: Mmb_328, allen brain
Species: Homo sapiens
Database: Human Reference Atlas ASCT+B tables
Located in: hypothalamus
Organ: allen brain
References: Siletti, Kimberly et al. 2022. "Transcriptomic diversity of cell types across the adult human brain." bioRxiv. https://doi.org/10.1101/2022.10.12.511898; https://doi.org/10.1101/2022.10.12.511898

Gene markers (2):
- CFAP299 (cilia and flagella associated protein 299)
- LINC00410 (long independently transcribed non-coding RNA 410)
